abnormal glomerular endothelium fenestra morphology
Mus musculus, Mouse Genome Informatics, Mammalian Phenotype annotations of single-gene genotypes

any structural anomaly of the large plasma membrane-lined circular pores that perforate the flattened glomerular endothelium and, unlike those of other fenestrated capillaries, are not spanned by diaphragms; the density and size of glomerular fenestrae account, at least in part, for the high permeability of the glomerular capillary wall to water and small solutes

Identifier: MP:0011454
Synonyms: abnormal glomerular endothelial fenestrae; abnormal glomerular endothelial fenestrations; abnormal glomerular fenestrae
Parent terms: is a abnormal glomerular capillary endothelium morphology
Child terms with annotated genes: absent glomerular endothelium fenestra (5)

Genes whose perturbation gives this phenotype (4):
- Cd151 (CD151 antigen): Cd151<tm1Nki>/Cd151<tm1Nki> PMID:17015618
- Clic5 (chloride intracellular channel 5): Clic5<jbg>/Clic5<jbg> PMID:20335315
- Nphs2 (nephrosis 2, podocin): Nphs2<tm2.1Antc>/Nphs2<tm2.1Antc> PMID:18288100
- Rrm2b (ribonucleotide reductase M2 B (TP53 inducible)): Rrm2b<Gt(OST85254)Lex>/Rrm2b<Gt(OST85254)Lex> PMID:15723268

Further genes annotated to more specific terms (5):
- Apela (apelin receptor early endogenous ligand)
- Crim1 (cysteine rich transmembrane BMP regulator 1)
- Foxc2 (forkhead box C2)
- Lmx1b (LIM homeobox transcription factor 1 beta)
- Magi2 (membrane associated guanylate kinase, WW and PDZ domain containing 2)
